Kinase: AURKA (aurora kinase A)
Organism: Homo sapiens
Source: KEA3, PTMsigDB library
Content: substrates from PTMsigDB

Substrates (52):
AR, ARPC1B, AURKA, BCL2L11, BRCA1, CDC25B, CENPA, CETN2, CPAP, CRMP1, DCTN1, DLGAP5, ESR1, FADD, FAF1, FANCA, GMNN, GSK3B, H3C1, KCTD12, LATS2, LIMK2, MAP9, MAPRE3, MBD3,
MCM2, MCRS1, MYBBP1A, NDC80, NEDD1, NEDD9, NUMA1, NUSAP1, PARD3, PHLDA1, PIN1, PLK1, PSEN2, RALA, RASSF1, RUNX3, SKI, TACC3, TIFA, TP53, TP73, TPX2, VHL, WDR62, WWC1,
YAP1, YY1
